Organism: Homo sapiens
Source: Harmonizome dataset DGIdb Drug Targets 2026
Set type: drug
Association: protein-drug associations by data aggregation and curation
Measurement: association by data aggregation

Genes (12):
DTYMK TNFRSF1B CXCL10 HLA-B CSF2 TNF PLK1 CYP2C9 CYP2C19 CYP1A2 CYP2D6 CYP3A4

Set: STAVUDINE
A nucleoside analogue obtained by formal dehydration across positions 2 and 3 of thymidine. An inhibitor of HIV-1 reverse transcriptase (Chemical Entities of Biological Interest Ontology, CHEBI_63581)
Link: https://dgidb.org/results?searchType=drug&searchTerms=STAVUDINE
